Organism: Drosophila melanogaster
Source: Gene Ontology annotations
Aspect: biological process
Evidence codes: IBA biological aspect of ancestor; IMP mutant phenotype

Genes annotated directly (10):
- okr (okra): involved in, IMP PMID:14704177; IMP PMID:9315669
- wts (warts): involved in, IMP PMID:16860746
- p53 (p53): involved in, IMP PMID:17933869; IMP PMID:24240233; IMP PMID:25882045
- DNAlig4 (DNA ligase 4): involved in, IMP PMID:14704177
- Wwox (WW domain containing oxidoreductase): involved in, IMP PMID:16007179
- Debcl (Death executioner Bcl-2): involved in, IMP PMID:19088092
- sav (salvador): involved in, IMP PMID:16860746
- CG5181 (uncharacterized protein): involved in, IBA
- Mnn1 (Menin 1): involved in, IMP PMID:15333582
- hpo (hippo): involved in, IMP PMID:16860746

Further genes annotated to more specific terms (21):
- lok (loki)
- Utx (Utx histone demethylase)
- Chrac-14 (Chromatin accessibility complex 14kD protein)
- skl (sickle)
- rpr (reaper)
- Dsor1 (Downstream of raf1)
- Ilp8 (Insulin-like peptide 8)
- CG3448 (uncharacterized protein)
- Caf1-180 (Chromatin assembly factor 1, p180 subunit)
- RecQ5 (RecQ5 helicase)
- mir-ban (bantam)
- fbl (fumble)
- Stat92E (Signal-transducer and activator of transcription protein at 92E)
- tefu (telomere fusion)
- hid (head involution defective)
- Drice (Death related ICE-like caspase)
- Dark (Death-associated APAF1-related killer)
- Ku80 (Ku80)
- Tctp (Translationally controlled tumor protein)
- E2f1 (E2F transcription factor 1)
- mir-11 (mir-11 stem loop)

GO term: response to ionizing radiation
Any process that results in a change in state or activity of a cell or an organism (in terms of movement, secretion, enzyme production, gene expression, etc.) as a result of a ionizing radiation stimulus. Ionizing radiation is radiation with sufficient energy to remove electrons from atoms and may arise from spontaneous decay of unstable isotopes, resulting in alpha and beta particles and gamma rays. Ionizing radiation also includes X-rays.
Identifier: GO:0010212
Synonyms: response to ionising radiation; response to ionizing radiation stimulus
Parent terms: is a response to radiation
Child terms with annotated genes: response to X-ray (7); response to gamma radiation (15); cellular response to ionizing radiation (17)
